# exopeptidase activity

Organism: Macaca mulatta
Source: Gene Ontology annotations
Aspect: molecular function
Evidence codes: IEA electronic annotation

Catalysis of the hydrolysis of a peptide bond not more than three residues from the N- or C-terminus of a polypeptide chain, in a reaction that requires a free N-terminal amino group, C-terminal carboxyl group or both.

Genes annotated directly: enables, IEA (6):
ACE, DPEP2, MME, NAALAD2, NAALADL1, RCE1

Further genes annotated to more specific terms (91):
XPNPEP3, ACE2, APEH, AGBL1, DPP3, DPEP3, CPVL, CTSA, XPNPEP1, CPA4, AGBL3, CPA1, PEPD, CPA2, AGTPBP1, CPQ, FAP, CTSC, CNDP1, DPP7, LNPEP, BLMH, BEND5, XPNPEP2, DPP4,
ERAP1, MINDY2, HPN, CPA6, ENPEP, DPP8, MEP1A, DPP9, CPE, TRHDE, AEBP1, RNPEP, MATCAP1, CPA5, ERMP1, SCRN2, CPA3, SCRN3, PM20D2, ERAP2, ADAM10, CPO, CPN1, VASH1, METAP1,
MMP14, AGBL5, ADAM17, AOPEP, KDM8, VASH2, ANPEP, NPEPPS, MINDY1, TPP1, METAP2, AGBL2, METAP1D, CPXM1, SCPEP1, LTA4H, CTSZ, PRCP, PRSS16, FOLH1, DNPEP, LAP3, CTSH, TPP2, MMP16,
PREP, CNDP2, CPM, RNPEPL1, CPB2, PLBD1, CPD, CPZ, LVRN, CPXM2, DCAF7, ZC3H13, CPB1, SCRN1, DPEP1, ACTMAP

Identifier: GO:0008238
Parent terms: is a peptidase activity
Child terms with annotated genes: aminopeptidase activity (29); carboxypeptidase activity (41); metalloexopeptidase activity (68); dipeptidyl-peptidase activity (9); peptidyl-dipeptidase activity (3); dipeptidase activity (15); cysteine-type exopeptidase activity (8); serine-type exopeptidase activity (11)
